Gene list: Top 500 up genes for SARS-CoV-2 infection in Rhesus macaques at Group 3 dose in PBMCs at 1 DPI from GSE156701
Species: Homo sapiens
Database: Enrichr library COVID-19 Related Gene Sets 2021
Study: GSE156701
Set type: gene sets from coronavirus studies: infection signatures, host interactors and screen hits
Resource: https://maayanlab.cloud/covid19/

Genes (462):
ABCA5, ACAA1, ACAT2, ACSF2, ACSL3, ADAM17, ADAMTSL4, ADAP2, ADCY9, ADRA1D, AGAP1, AGBL2, AIF1, AIFM2, AIMP2, AKR1A1, ALAD, ALDH3B1, ALDH4A1, ALPK1, AMIGO2, AMPD3, ASPRV1, ATAD2, ATF6B,
ATG16L2, ATOX1, ATP11C, ATP2B4, ATP6V0D1, ATP6V0D2, ATP9A, ATRAID, B3GNT7, BATF, BCL2L2, BDKRB1, BEST1, BLM, BMP2, BPHL, C1GALT1C1, C1QA, C1QB, C1QC, C2CD4C, C3AR1, CA4, CA8, CACFD1,
CASP5, CAV2, CC2D1B, CCDC51, CCDC97, CCL4, CCM2L, CCNJL, CCR1, CD14, CD177, CD274, CD300A, CD300C, CD59, CD68, CD82, CDC25C, CDC42EP3, CDC42EP4, CDCA2, CDKN1C, CEACAM8, CELSR3, CENPL,
CIAPIN1, CIC, CIRBP, CLCN4, CLDN22, CLDN7, CLEC7A, CNDP2, COASY, COL11A1, COL9A2, COMMD4, COMTD1, COX6C, CPNE1, CSF1R, CST7, CTBS, CTPS2, CTSC, CTSO, CTSZ, CUL1, CX3CR1, CYB561D2,
CYTH4, DAGLB, DAPP1, DBR1, DECR2, DEFB1, DENND3, DGAT2, DHRS13, DHRS9, DLEC1, DMAP1, DNAJC25, DNM1, DNPEP, DOCK4, DPP3, DRD5, DUSP12, DUSP4, DYSF, EHBP1L1, EHD1, EHD4, EIF3B,
EMB, EMILIN2, ENO1, ENTPD1, ENTPD3, EPS8, ERLIN2, ESD, EWSR1, EXD3, EXOC2, EXOC4, FAHD1, FAM114A1, FAM20C, FAM89A, FAS, FASN, FBXO6, FCER1G, FCGR2A, FCGR3B, FDPS, FDXR, FES,
FGR, FIBP, FNDC3B, FPR2, FRRS1, FSTL1, FTO, FUT7, G0S2, G6PC3, GAA, GABPB2, GALE, GALK1, GALNT2, GAS1, GDPGP1, GINM1, GINS3, GK, GLB1, GLI4, GMPPA, GPR108, GPR137C,
GPR35, GPRIN2, GRIN2D, GSDMD, GZMB, HAS1, HAUS1, HCK, HDDC2, HDHD3, HES1, HK3, HOMEZ, HP, HPGDS, HRH2, HS1BP3, HSPA1L, ICAM1, IDO1, IFI35, IFNAR2, IFNGR2, IFT70B, IL15,
IL18RAP, IL1B, IL1RAP, IL1RN, INPP5B, IQSEC2, JAKMIP2, JMJD7, KCNJ15, KCNJ2, KCNK7, KDM3A, KLF4, KLHDC4, KNTC1, KRT23, LILRA2, LILRB1, LIMK2, LNX1, LPCAT2, LPCAT3, LRP2, LRPAP1, LTA4H,
LTBR, LYPD8, LYSMD4, MAD2L2, MAFF, MAMDC4, MAMLD1, MAP3K8, MAPK13, MARCKS, MBLAC1, MDC1, MED11, MED16, MFSD8, MMP25, MPG, MPI, MPV17, MR1, MROH1, MS4A2, MS4A6E, MS4A7, MT1E,
MT1X, MTCL3, MVB12A, MVK, MYD88, MYOF, N4BP3, NAPB, NAV1, NBEAL2, NCF4, NCSTN, NDRG2, NEDD4, NEU1, NFIC, NHLRC3, NIT2, NKG7, NMUR1, NOAZFP, NOL3, NR1H3, NSUN2, NSUN3,
NT5E, NUDT22, NUDT8, NUPR1, OSBPL1A, OSCAR, OSM, P2RX7, P2RY13, P2RY14, P2RY6, PACSIN1, PAPLN, PCDHGA11, PDCD1LG2, PDE8B, PDP1, PEPD, PGS1, PIGN, PIGS, PIM2, PLA1A, PLA2G15, PLAC8,
PLBD2, PLEK, PLEKHA5, PLEKHG6, PLLP, PNPLA6, POLR3F, POP4, PPP2R1B, PRF1, PRIMA1, PROS1, PROSER1, PRPF31, PRR5L, PSENEN, PSMB3, PSMD2, PTGER2, PTGIR, PTPN6, PTPRE, PTPRJ, PXMP4, PYCARD,
RABGGTB, RELT, RENBP, RFX2, RHBDF2, RIPK1, RNF141, RNF149, RNF175, RNH1, ROBO3, ROPN1L, RSPH3, RTN2, RUNDC3B, S100A2, SACK1D, SARS2, SASH1, SBNO2, SCARF1, SCOC, SDC3, SEMA7A, SERPINA1,
SFXN3, SGK1, SIRPB1, SIX5, SLC11A1, SLC16A3, SLC16A5, SLC25A10, SLC26A8, SLC29A2, SLC35F6, SLC39A1, SLC46A1, SLC46A2, SLC52A1, SLC67A1, SLC7A11, SLCO4A1, SMARCD3, SMPDL3A, SNX10, SNX12, SNX18, SNX33, SOCS3,
SOD2, SPN, SPSB2, SREBF1, STK3, STX4, SUMF1, SYT15, TAP2, TAPBPL, TARBP1, TARP, TBC1D15, TBC1D2B, TBX10, TCF7L1, TCF7L2, TCIRG1, TECPR1, TESK2, TEX22, TFCP2, TIFA, TIFAB, TINF2,
TIPE2, TIPE3, TLR2, TLR5, TMEM139, TMEM150B, TMEM176A, TMEM176B, TMEM234, TMEM255A, TMEM88, TMLHE, TMUB2, TNFRSF1B, TNFRSF21, TNFRSF8, TNFSF14, TOM1, TOR1B, TOR4A, TRAFD1, TRAIP, TRAPPC12, TREML2, TRIM72,
TRPM4, TSKS, TSPAN17, TSPAN4, TTC39B, TWIST2, UBOX5, UBQLN2, UNC45A, USP42, VPS33A, VPS9D1, VWA1, WDR11, WDR13, WDR25, WDR7, XXYLT1, YIF1A, ZBTB3, ZBTB47, ZC3H4, ZCWPW1, ZDHHC14, ZNF182,
ZNF416, ZNF554, ZNF573, ZNF608, ZNF668, ZNF687, ZNF689, ZNF701, ZNF777, ZNF799, ZNG1C, ZSCAN5A
